presynaptic actin cytoskeleton organization
Sus scrofa, Gene Ontology annotations

A process that is carried out at the cellular level which results in the assembly, arrangement of constituent parts, or disassembly of cytoskeletal structures comprising actin filaments and their associated proteins in the presynaptic actin cytoskeleton.

Identifier: GO:0099140
Parent terms: is a actin cytoskeleton organization; is a presynaptic cytoskeleton organization
Aspect: biological process
Evidence codes: IEA electronic annotation

Genes annotated directly (2):
- TLN2 (talin 2): involved in, IEA
- CAP2 (cyclase associated actin cytoskeleton regulatory protein 2): involved in, IEA
